# Dinitrofluorobenzene

Organism: Homo sapiens
Source: Harmonizome dataset CTD Gene-Chemical Interactions
Set type: chemical
Association: gene-chemical associations by manual literature curation
Measurement: association by literature curation

Genes (19):
- AKT1 (AKT serine/threonine kinase 1)
- CCL2 (C-C motif chemokine ligand 2)
- CCL4 (C-C motif chemokine ligand 4)
- CCL5 (C-C motif chemokine ligand 5)
- CCR2 (C-C motif chemokine receptor 2)
- CCR6 (C-C motif chemokine receptor 6)
- CD83 (CD83 molecule)
- CD86 (CD86 molecule)
- CXCL10 (C-X-C motif chemokine ligand 10)
- CXCL8 (C-X-C motif chemokine ligand 8)
- CXCR4 (C-X-C motif chemokine receptor 4)
- ICAM1 (intercellular adhesion molecule 1)
- IFNG (interferon gamma)
- IL15RA (interleukin 15 receptor subunit alpha)
- IL1A (interleukin 1 alpha)
- IL2 (interleukin 2)
- MAPK14 (mitogen-activated protein kinase 14)
- NFE2L2 (NFE2 like bZIP transcription factor 2)
- PTGS2 (prostaglandin-endoperoxide synthase 2)

Link: http://ctdbase.org/detail.go?type=chem&acc=D004139
